Organism: Drosophila melanogaster
Source: Alliance of Genome Resources disease annotations
Evidence codes: IEA electronic annotation

Associated genes (1):
- jp (junctophilin): implicated via orthology, IEA based on JPH3 (Hsa)

Disease: Huntington's disease-like 2
A neurodegenerative disease characterized by involuntary movements and abnormalities of voluntary movements, psychiatric symptoms, weight loss, and dementia with onset in the fourth decade and death about 20 years after disease onset, and has material basis in autosomal dominant inheritance of heterozygous expansion of a CAG/CTG repeat in the junctophilin-3 gene (JPH3) on chromosome 16q24.
Identifier: DOID:0090104
Synonyms: HDL2; Huntington Disease-Like 2; JPH3-RELATED CONDITION
Parent terms: is a choreatic disease; is a neurodegenerative disease; is a dementia; is a cognitive disorder; is a Nervous System Heredodegenerative Disorders
